notochord development
Homo sapiens, miEAA, miRPathDB GO Biological process mature

microRNAs (4):
- hsa-miR-138-5p
- hsa-miR-200a-3p
- hsa-miR-200c-3p
- hsa-miR-141-3p
